interleukin-28 receptor complex
Homo sapiens, Gene Ontology annotations

A protein complex that binds interleukin-28 and interleukin-29. It is composed of an alpha and a beta receptor subunit (in human IFNLR1/IL28Ralpha & IL10RB) and either Interleukin-28 (IFNL2 or IFNL3) or Interleukin-29 (IFNL1).

Identifier: GO:0032002
Synonyms: IL-28 receptor complex
Parent terms: is a plasma membrane signaling receptor complex
Aspect: cellular component
Evidence codes: IDA direct assay; NAS non-traceable author statement

Genes annotated directly (3):
- IFNL1 (interferon lambda 1): part of, IDA PMID:12469119
- IFNLR1 (interferon lambda receptor 1): part of, IDA PMID:12469119
- IL10RB (interleukin 10 receptor subunit beta): part of, NAS PMID:12483210
